Organism: Schizosaccharomyces pombe
Source: Gene Ontology annotations
Aspect: biological process
Evidence codes: IBA biological aspect of ancestor

Genes annotated directly (1):
- gos1 (SNARE protein Gos1): involved in, IBA

GO term: inter-Golgi cisterna vesicle-mediated transport
The directed movement of substances from one Golgi cisterna to another, mediated by small transport vesicles.
Identifier: GO:0048219
Synonyms: inter-Golgi cisterna transport
Parent terms: is a intra-Golgi vesicle-mediated transport
